Organism: Mus musculus
Source: Gene Ontology annotations
Aspect: biological process
Evidence codes: IMP mutant phenotype

Genes annotated directly (4):
- Fgf8 (fibroblast growth factor 8): acts upstream of or within, IMP PMID:16613831
- Epb41l5 (erythrocyte membrane protein band 4.1 like 5): acts upstream of or within, IMP PMID:17507402; IMP PMID:18794329
- T (brachyury, T-box transcription factor T): acts upstream of or within, IMP PMID:15384171
- Nog (noggin): acts upstream of or within, IMP PMID:16712836

Further genes annotated to more specific terms (5):
- Dvl1 (dishevelled segment polarity protein 1)
- Dvl2 (dishevelled segment polarity protein 2)
- Htt (huntingtin)
- Vangl2 (VANGL planar cell polarity 2)
- Zfp568 (zinc finger protein 568)

GO term: neural plate morphogenesis
The process in which the anatomical structures of the neural plate are generated and organized. The neural plate is a specialized region of columnar epithelial cells in the dorsal ectoderm that will give rise to nervous system tissue.
Identifier: GO:0001839
Parent terms: is a morphogenesis of embryonic epithelium; part of neural plate development
Child terms with annotated genes: neural plate elongation (4); neural plate formation (1)
